# zinc ion transmembrane transport

Organism: Nakaseomyces glabratus CBS 138
Source: Gene Ontology annotations
Aspect: biological process
Evidence codes: IEA electronic annotation

A process in which a zinc II ion is transported from one side of a membrane to the other by means of some agent such as a transporter or pore.

Genes annotated directly (1):
- CAGL0M04301g: acts upstream of or within, IEA

Further genes annotated to more specific terms (1):
- CAGL0E01353g

Identifier: GO:0071577
Synonyms: zinc II ion transmembrane transport; zinc ion membrane transport; zinc transmembrane transport
Parent terms: is a zinc ion transport; is a monoatomic cation transmembrane transport
Child terms with annotated genes: zinc ion import across plasma membrane (1)
